Organism: Homo sapiens
Source: miEAA, miRTarBase mature

microRNAs (66):
- hsa-miR-106a-5p
- hsa-miR-6831-5p
- hsa-miR-15b-5p
- hsa-miR-204-5p
- hsa-miR-23a-3p
- hsa-miR-525-5p
- hsa-miR-3180-5p
- hsa-miR-410-3p
- hsa-miR-186-5p
- hsa-miR-195-5p
- hsa-miR-548az-5p
- hsa-miR-488-5p
- hsa-miR-7705
- hsa-miR-320a-3p
- hsa-miR-519c-3p
- hsa-miR-93-5p
- hsa-miR-23b-3p
- hsa-miR-891b
- hsa-miR-298
- hsa-miR-519d-3p
- hsa-miR-30c-5p
- hsa-miR-3927-3p
- hsa-miR-92b-3p
- hsa-miR-519a-3p
- hsa-miR-376a-5p
- hsa-miR-340-5p
- hsa-miR-17-5p
- hsa-miR-15a-5p
- hsa-miR-520a-5p
- hsa-miR-432-5p
- hsa-miR-543
- hsa-miR-16-5p
- hsa-miR-7158-5p
- hsa-miR-3972
- hsa-miR-20b-5p
- hsa-miR-1252-3p
- hsa-miR-6854-5p
- hsa-miR-92a-3p
- hsa-miR-6826-5p
- hsa-miR-2054
- hsa-miR-5006-5p
- hsa-miR-3646
- hsa-miR-20a-5p
- hsa-miR-423-5p
- hsa-miR-519b-3p
- hsa-miR-1202
- hsa-miR-651-3p
- hsa-miR-7978
- hsa-miR-190a-5p
- hsa-miR-412-3p
- hsa-miR-542-3p
- hsa-miR-493-3p
- hsa-miR-1226-3p
- hsa-miR-3143
- hsa-miR-1229-3p
- hsa-miR-106b-5p
- hsa-miR-190b-5p
- hsa-miR-6124
- hsa-miR-4451
- hsa-miR-548ao-5p
- hsa-miR-548ax
- hsa-miR-409-3p
- hsa-miR-326
- hsa-miR-4504
- hsa-miR-548t-5p
- hsa-miR-526b-3p

microRNA set: CSDE1
